Organism: Mus musculus
Source: Gene Ontology annotations
Aspect: molecular function
Evidence codes: IBA biological aspect of ancestor; IDA direct assay; IEA electronic annotation; ISO sequence orthology

Genes annotated directly (8):
- Ca1 (carbonic anhydrase 1): enables, IEA; ISO
- Ca10 (carbonic anhydrase 10): enables, IBA
- Ca11 (carbonic anhydrase 11): enables, IBA
- Cyp2s1 (cytochrome P450, family 2, subfamily s, polypeptide 1): enables, IEA; ISO
- Echdc3 (enoyl Coenzyme A hydratase domain containing 3): enables, IBA
- L3hypdh (L-3-hydroxyproline dehydratase (trans-)): enables, IDA PMID:22528483; IBA; IEA; ISO
- Naxd (NAD(P)HX dehydratase): enables, IEA
- Tgds (TDP-glucose 4,6-dehydratase): enables, IEA

Further genes annotated to more specific terms (53):
- Aco1 (aconitase 1)
- Aco2 (aconitase 2, mitochondrial)
- Alad (aminolevulinate, delta-, dehydratase)
- Alox15 (arachidonate 15-lipoxygenase)
- Aloxe3 (arachidonate lipoxygenase 3)
- Apip (APAF1 interacting protein)
- Auh (AU RNA binding protein/enoyl-coenzyme A hydratase)
- Ca12 (carbonic anhydrase 12)
- Ca13 (carbonic anhydrase 13)
- Ca14 (carbonic anhydrase 14)
- Ca15 (carbonic anhydrase 15)
- Ca2 (carbonic anhydrase 2)
- Ca3 (carbonic anhydrase 3)
- Ca4 (carbonic anhydrase 4)
- Ca5a (carbonic anhydrase 5A)
- Ca5b (carbonic anhydrase 5B)
- Ca6 (carbonic anhydrase 6)
- Ca7 (carbonic anhydrase 7)
- Ca8 (carbonic anhydrase 8)
- Ca9 (carbonic anhydrase 9)
- Cbs (cystathionine beta-synthase)
- Cdyl (chromodomain protein, Y chromosome-like)
- Cyp1a1 (cytochrome P450, family 1, subfamily a, polypeptide 1)
- Cyp1a2 (cytochrome P450, family 1, subfamily a, polypeptide 2)
- Cyp1b1 (cytochrome P450, family 1, subfamily b, polypeptide 1)
- Dglucy (D-glutamate cyclase)
- Echdc2 (enoyl Coenzyme A hydratase domain containing 2)
- Echs1 (enoyl Coenzyme A hydratase, short chain, 1, mitochondrial)
- Ehhadh (enoyl-Coenzyme A, hydratase/3-hydroxyacyl Coenzyme A dehydrogenase)
- Eno1 (enolase 1, alpha non-neuron)
- Eno2 (enolase 2, gamma neuronal)
- Eno3 (enolase 3, beta muscle)
- Eno4 (enolase 4)
- Fasn (fatty acid synthase)
- Fh1 (fumarate hydratase 1)
- Gatd1 (glutamine amidotransferase like class 1 domain containing 1)
- Gmds (GDP-mannose 4, 6-dehydratase)
- Hacd1 (3-hydroxyacyl-CoA dehydratase 1)
- Hacd2 (3-hydroxyacyl-CoA dehydratase 2)
- Hacd3 (3-hydroxyacyl-CoA dehydratase 3)
- Hacd4 (3-hydroxyacyl-CoA dehydratase 4)
- Hadha (hydroxyacyl-CoA dehydrogenase trifunctional multienzyme complex subunit alpha)
- Hmbs (hydroxymethylbilane synthase)
- Hsd17b4 (hydroxysteroid (17-beta) dehydrogenase 4)
- Ireb2 (iron responsive element binding protein 2)
- Park7 (Parkinson disease (autosomal recessive, early onset) 7)
- Pcbd1 (pterin 4 alpha carbinolamine dehydratase/dimerization cofactor of hepatocyte nuclear factor 1 alpha (TCF1) 1)
- Pcbd2 (pterin 4 alpha carbinolamine dehydratase/dimerization cofactor of hepatocyte nuclear factor 1 alpha (TCF1) 2)
- Ptgis (prostaglandin I2 (prostacyclin) synthase)
- Ptprz1 (protein tyrosine phosphatase receptor type Z, polypeptide 1)
- Tbxas1 (thromboxane A synthase 1, platelet)
- Uroc1 (urocanase domain containing 1)
- Uros (uroporphyrinogen III synthase)

GO term: hydro-lyase activity
Catalysis of the cleavage of a carbon-oxygen bond by elimination of water.
Identifier: GO:0016836
Parent terms: is a carbon-oxygen lyase activity
Child terms with annotated genes: aconitate hydratase activity (3); carbonate dehydratase activity (16); cystathionine beta-synthase activity (1); enoyl-CoA hydratase activity (12); fumarate hydratase activity (1); methylglutaconyl-CoA hydratase activity (1); phosphopyruvate hydratase activity (4); porphobilinogen synthase activity (1); uroporphyrinogen-III synthase activity (2); 4-alpha-hydroxytetrahydrobiopterin dehydratase activity (2); GDP-mannose 4,6-dehydratase activity (1); dTDP-glucose 4,6-dehydratase activity (1); urocanate hydratase activity (1); cyanamide hydratase activity (2); (3R)-hydroxyacyl-[acyl-carrier-protein] dehydratase activity (1); glyoxalase III activity (2); 3alpha,7alpha,12alpha-trihydroxy-5beta-cholest-24-enoyl-CoA hydratase activity (1); methylthioribulose 1-phosphate dehydratase activity (1); ATP-dependent NAD(P)H-hydrate dehydratase activity (1); D-glutamate cyclase activity (1); itaconyl-CoA hydratase activity (1); trans-L-3-hydroxyproline dehydratase activity (1); UDP-glucose 4,6-dehydratase activity (1); selenocystathionine beta-synthase activity (1); hydroperoxy icosatetraenoate dehydratase activity (8); glyoxalase (glycolic acid-forming) activity (1)
